Zinc fingers DBF-type (ZDBF)
Homo sapiens, HGNC gene groups

DBF4 contains an N-terminal BRCT domain and a C-terminal conserved region that could potentially coordinate one zinc atom, the DBF4-type zinc finger... which is important for the interaction with Cdc7 (PMID: 8943332, PMID: 8066465). References: PMID:32521228, PMID:35614055.

Identifier: HGNC group 75
Parent terms: subgroup of Zinc fingers

Members (3):
- DBF4B (DBF4B-CDC7 kinase regulatory subunit)
- ZDBF2 (zinc finger DBF-type containing 2)
- DBF4 (DBF4-CDC7 kinase regulatory subunit)
